microRNA set: negative regulation of maintenance of mitotic sister chromatid cohesion, telomeric (GO:1904908)
Species: Mus musculus
Database: miEAA, GO Annotations indirect mature

microRNAs (9):
- mmu-miR-7b-5p
- mmu-miR-17-5p
- mmu-miR-181a-5p
- mmu-miR-19b-3p
- mmu-miR-149-5p
- mmu-miR-9-5p
- mmu-miR-15a-5p
- mmu-miR-24-3p
- mmu-miR-297a-5p
